RIPOR1 (Homo sapiens): relations recorded in MSigDB transcription factor motif sets

RIPOR1 has its expression controlled by ATF2; ATF3; ATF4; CREB1; ESRRA; ETS1; ETS2; ETV7; FOXD1; FOXF2; GABPA; GABPB2; JUN; MAZ; MEF2A; NR3C1; PAX4; REPIN1; RORA; SF1; TCF12; TFAP2A; TFAP2C; TFAP4.